# Amebic Liver Abscess

Organism: Rattus norvegicus
Source: Rat Genome Database disease ontology annotations
Evidence codes: ISO sequence orthology

Single or multiple areas of PUS due to infection by any ameboid protozoa (AMEBIASIS). A common form is caused by the ingestion of ENTAMOEBA HISTOLYTICA.

Genes annotated directly (5):
- Il2 (interleukin 2): treatment, ISO PMID:10862314
- Il23a (interleukin 23 subunit alpha): ISO PMID:26809113
- RT1-Bb (RT1 class II, locus Bb): susceptibility, ISO PMID:25938667
- RT1-Db1 (RT1 class II, locus Db1): susceptibility, ISO PMID:25938667
- Tnf (tumor necrosis factor): treatment, ISO PMID:10862314

Identifier: DOID:9001365
Synonyms: Abscess, Amebic, Hepatic; amebic liver abscesses; Amoebic Hepatic Abscess; Amoebic Hepatic Abscesses; Amoebic Liver Abscess; Amoebic Liver Abscesses
Parent terms: is a Liver Abscess; is a Parasitic Liver Diseases; is a amebiasis
